Disease: multiple types of congenital heart defects 6
Species: Xenopus laevis
Database: Alliance of Genome Resources disease annotations
Description: A congenital heart disease that is characterized by a congenital cardiac malformation characterized by atrioventricular concordance and ventriculoarterial discordance and that has material basis in heterozygous mutation in the GDF1 gene on chromosome 19p13.
Identifier: DOID:0060772
Synonyms: CHTD6; congenital heart defects, multiple types, 6; dextro-looped transposition of the great arteries 3; DTGA3
Parent terms: is a autosomal dominant disease; is a dextro-looped transposition of the great arteries; is a Congenital Heart Defects, Multiple Types
Evidence codes: IEA electronic annotation

Associated genes (1):
- gdf1.S (growth differentiation factor 1 S homeolog): implicated via orthology, IEA based on GDF1 (Hsa)
